microRNA set: negative regulation of TOR signaling (GO:0032007)
Species: Homo sapiens
Database: miEAA, GO Annotations indirect mature

microRNAs (724):
hsa-miR-4638-5p hsa-miR-548at-5p hsa-miR-142-3p hsa-miR-6502-5p hsa-miR-3619-5p hsa-miR-744-5p hsa-miR-548an hsa-miR-6871-5p hsa-miR-7154-3p hsa-miR-7850-5p hsa-miR-4743-5p hsa-miR-548f-3p hsa-miR-137-3p hsa-miR-489-3p hsa-miR-548ap-5p hsa-miR-211-5p hsa-miR-199a-5p hsa-miR-3609 hsa-miR-4284 hsa-miR-548a-5p hsa-miR-3145-5p hsa-miR-4492 hsa-miR-4722-5p hsa-miR-3910 hsa-miR-4438
hsa-miR-200a-3p hsa-miR-548h-3p hsa-miR-5584-5p hsa-miR-150-5p hsa-miR-769-5p hsa-miR-3189-5p hsa-miR-383-5p hsa-miR-3158-5p hsa-miR-936 hsa-miR-4430 hsa-miR-3659 hsa-miR-4297 hsa-miR-559 hsa-miR-134-5p hsa-miR-4452 hsa-miR-4698 hsa-miR-526b-5p hsa-miR-4439 hsa-miR-7977 hsa-miR-375-3p hsa-miR-520g-3p hsa-miR-320b hsa-miR-4741 hsa-miR-3916 hsa-miR-520e-3p
hsa-miR-4789-3p hsa-miR-4466 hsa-miR-561-3p hsa-miR-548av-3p hsa-miR-6716-5p hsa-miR-195-5p hsa-miR-1298-5p hsa-miR-770-5p hsa-miR-6741-3p hsa-miR-4728-5p hsa-miR-593-3p hsa-miR-192-5p hsa-miR-7113-3p hsa-miR-527 hsa-miR-130b-3p hsa-miR-1272 hsa-miR-4457 hsa-miR-5691 hsa-miR-1250-3p hsa-miR-4449 hsa-miR-4493 hsa-miR-548ae-3p hsa-miR-4673 hsa-miR-4753-5p hsa-miR-22-3p
hsa-miR-203b-3p hsa-miR-4640-5p hsa-miR-4509 hsa-miR-431-3p hsa-miR-6785-3p hsa-miR-3173-3p hsa-miR-200c-3p hsa-miR-6799-5p hsa-miR-302a-3p hsa-miR-384 hsa-miR-377-5p hsa-miR-4756-5p hsa-miR-6133 hsa-miR-7854-3p hsa-miR-1227-3p hsa-miR-3688-3p hsa-miR-335-3p hsa-miR-6733-5p hsa-miR-106a-5p hsa-miR-4533 hsa-let-7b-5p hsa-miR-668-3p hsa-miR-3194-3p hsa-miR-6833-3p hsa-miR-3689c
hsa-miR-122b-3p hsa-miR-371a-5p hsa-miR-652-3p hsa-miR-149-5p hsa-miR-186-3p hsa-miR-6847-5p hsa-miR-15a-5p hsa-miR-23c hsa-miR-761 hsa-miR-382-3p hsa-miR-409-3p hsa-miR-508-5p hsa-miR-4659b-3p hsa-miR-767-5p hsa-miR-26b-3p hsa-miR-3973 hsa-miR-4464 hsa-miR-548n hsa-miR-6773-3p hsa-miR-6844 hsa-miR-670-3p hsa-miR-766-5p hsa-miR-4421 hsa-miR-6838-5p hsa-miR-6853-3p
hsa-miR-582-5p hsa-miR-497-5p hsa-miR-3149 hsa-miR-504-3p hsa-miR-4786-5p hsa-miR-487a-3p hsa-miR-19b-3p hsa-miR-138-2-3p hsa-miR-17-5p hsa-miR-373-5p hsa-miR-548as-5p hsa-miR-155-5p hsa-miR-4513 hsa-miR-4668-3p hsa-miR-365a-5p hsa-miR-619-5p hsa-miR-653-3p hsa-miR-1908-5p hsa-miR-106b-3p hsa-miR-6834-5p hsa-miR-5697 hsa-miR-3186-5p hsa-miR-1321 hsa-miR-219b-3p hsa-miR-6516-5p
hsa-miR-6859-5p hsa-miR-4478 hsa-miR-3678-3p hsa-miR-4749-5p hsa-miR-567 hsa-miR-668-5p hsa-miR-6499-3p hsa-miR-6077 hsa-miR-155-3p hsa-miR-3136-5p hsa-miR-548e-3p hsa-miR-4491 hsa-miR-654-5p hsa-miR-675-5p hsa-miR-8060 hsa-miR-4656 hsa-miR-500b-3p hsa-miR-4436b-5p hsa-miR-5003-3p hsa-miR-5693 hsa-miR-548h-5p hsa-miR-4695-5p hsa-miR-10b-5p hsa-miR-223-5p hsa-miR-9-5p
hsa-miR-8084 hsa-let-7c-5p hsa-miR-6768-3p hsa-miR-4761-5p hsa-miR-324-3p hsa-miR-548au-5p hsa-miR-4474-5p hsa-miR-6505-3p hsa-miR-4654 hsa-miR-6780a-5p hsa-miR-128-3p hsa-miR-371b-5p hsa-miR-7160-5p hsa-miR-1292-3p hsa-miR-8079 hsa-miR-8077 hsa-miR-4675 hsa-miR-372-3p hsa-miR-4748 hsa-miR-6873-5p hsa-miR-339-5p hsa-miR-3928-5p hsa-miR-125b-5p hsa-miR-3921 hsa-miR-7-5p
hsa-miR-4645-5p hsa-miR-6513-5p hsa-miR-302e hsa-miR-154-3p hsa-miR-10a-5p hsa-miR-27b-3p hsa-miR-548ay-5p hsa-miR-548ar-3p hsa-miR-4638-3p hsa-miR-1539 hsa-miR-548x-3p hsa-miR-4775 hsa-miR-6829-5p hsa-miR-5582-5p hsa-miR-5681a hsa-miR-6877-3p hsa-miR-590-3p hsa-miR-221-3p hsa-miR-3160-3p hsa-miR-595 hsa-miR-1913 hsa-miR-589-5p hsa-miR-6875-5p hsa-miR-301b-3p hsa-miR-543
hsa-miR-1273h-3p hsa-miR-519b-3p hsa-miR-222-5p hsa-miR-4751 hsa-miR-432-3p hsa-miR-301a-5p hsa-miR-4715-3p hsa-miR-4740-3p hsa-miR-5687 hsa-miR-548o-5p hsa-miR-25-5p hsa-miR-4443 hsa-miR-6790-5p hsa-miR-3190-5p hsa-miR-6884-5p hsa-miR-365b-5p hsa-miR-544a hsa-miR-5197-3p hsa-miR-4653-5p hsa-miR-1226-5p hsa-miR-301b-5p hsa-miR-4313 hsa-miR-3129-5p hsa-miR-3685 hsa-miR-6086
hsa-miR-4804-3p hsa-miR-4713-3p hsa-miR-3126-5p hsa-miR-30a-5p hsa-miR-548az-3p hsa-miR-136-5p hsa-miR-34a-5p hsa-miR-20a-5p hsa-miR-1976 hsa-miR-1323 hsa-miR-6501-3p hsa-miR-32-5p hsa-miR-1304-3p hsa-miR-519d-5p hsa-miR-887-5p hsa-miR-4484 hsa-miR-216a-5p hsa-miR-602 hsa-miR-3677-3p hsa-miR-29c-3p hsa-miR-4683 hsa-miR-616-5p hsa-miR-3134 hsa-miR-520a-5p hsa-miR-7150
hsa-miR-520d-3p hsa-miR-6806-3p hsa-miR-367-3p hsa-miR-520c-3p hsa-miR-6813-5p hsa-miR-429 hsa-miR-548ar-5p hsa-miR-6818-3p hsa-miR-6771-3p hsa-miR-5688 hsa-miR-27a-3p hsa-miR-6779-5p hsa-miR-1203 hsa-miR-3166 hsa-miR-149-3p hsa-miR-7161-5p hsa-miR-365a-3p hsa-miR-4768-3p hsa-miR-6876-5p hsa-miR-6752-3p hsa-miR-296-3p hsa-miR-4744 hsa-miR-3148 hsa-miR-30c-2-3p hsa-miR-30c-5p
hsa-miR-578 hsa-miR-6505-5p hsa-miR-4684-5p hsa-miR-6849-3p hsa-miR-3652 hsa-miR-1228-5p hsa-miR-6840-3p hsa-miR-4252 hsa-miR-101-3p hsa-miR-3202 hsa-miR-6787-5p hsa-miR-548ak hsa-miR-3064-3p hsa-miR-6833-5p hsa-miR-548ac hsa-miR-484 hsa-miR-4729 hsa-miR-1238-3p hsa-miR-203a-3p hsa-miR-519d-3p hsa-miR-3613-5p hsa-miR-4325 hsa-miR-6796-3p hsa-miR-16-2-3p hsa-miR-365b-3p
hsa-miR-663b hsa-miR-562 hsa-miR-138-5p hsa-miR-548d-3p hsa-miR-548b-5p hsa-miR-205-3p hsa-miR-6894-5p hsa-miR-6089 hsa-miR-183-5p hsa-miR-205-5p hsa-miR-455-3p hsa-miR-130a-3p hsa-miR-7846-3p hsa-miR-664b-3p hsa-miR-548z hsa-miR-302f hsa-miR-654-3p hsa-miR-627-3p hsa-miR-548e-5p hsa-miR-3620-5p hsa-miR-3928-3p hsa-miR-519a-3p hsa-miR-2276-3p hsa-miR-373-3p hsa-miR-520a-3p
hsa-miR-4279 hsa-miR-4769-5p hsa-miR-650 hsa-miR-448 hsa-miR-451b hsa-miR-3173-5p hsa-miR-130a-5p hsa-miR-302b-3p hsa-miR-6730-5p hsa-miR-6715b-5p hsa-miR-6879-3p hsa-miR-451a hsa-miR-485-5p hsa-miR-148b-3p hsa-miR-520b-3p hsa-miR-377-3p hsa-miR-6890-3p hsa-let-7a-5p hsa-miR-4668-5p hsa-miR-6124 hsa-miR-4485-5p hsa-miR-8052 hsa-miR-21-5p hsa-miR-6731-5p hsa-miR-3915
hsa-miR-3977 hsa-miR-525-5p hsa-miR-4280 hsa-miR-106b-5p hsa-miR-548c-5p hsa-miR-33a-5p hsa-miR-6857-5p hsa-miR-6875-3p hsa-miR-511-3p hsa-miR-24-2-5p hsa-miR-6807-5p hsa-miR-548d-5p hsa-miR-6130 hsa-miR-26a-1-3p hsa-miR-5011-5p hsa-miR-542-5p hsa-miR-26a-5p hsa-miR-635 hsa-miR-6895-5p hsa-miR-30b-3p hsa-miR-6891-5p hsa-miR-26a-2-3p hsa-miR-2278 hsa-miR-5193 hsa-miR-548o-3p
hsa-miR-6081 hsa-miR-6888-5p hsa-miR-1322 hsa-miR-5006-5p hsa-miR-3689b-3p hsa-miR-6814-5p hsa-miR-548aj-3p hsa-miR-4773 hsa-miR-185-3p hsa-miR-383-3p hsa-miR-6129 hsa-miR-6785-5p hsa-miR-195-3p hsa-miR-4706 hsa-miR-4517 hsa-miR-493-5p hsa-miR-8485 hsa-miR-4703-5p hsa-miR-15b-5p hsa-miR-4771 hsa-miR-122-5p hsa-miR-495-5p hsa-miR-153-3p hsa-miR-520f-5p hsa-miR-6734-3p
hsa-miR-6134 hsa-miR-3658 hsa-miR-449b-5p hsa-miR-4311 hsa-miR-6727-3p hsa-miR-7844-5p hsa-miR-5699-3p hsa-miR-382-5p hsa-miR-4429 hsa-miR-1245a hsa-miR-142-5p hsa-miR-24-1-5p hsa-miR-21-3p hsa-miR-6808-5p hsa-miR-765 hsa-miR-548bb-5p hsa-miR-132-3p hsa-miR-655-3p hsa-miR-3674 hsa-miR-182-5p hsa-miR-3667-3p hsa-miR-19a-3p hsa-miR-30e-5p hsa-miR-6883-5p hsa-miR-216a-3p
hsa-miR-6878-5p hsa-miR-379-3p hsa-miR-181b-5p hsa-miR-3922-5p hsa-miR-1277-5p hsa-miR-558 hsa-miR-769-3p hsa-miR-1827 hsa-miR-98-5p hsa-miR-217-5p hsa-miR-24-3p hsa-miR-541-3p hsa-miR-4465 hsa-miR-607 hsa-miR-663a hsa-miR-7162-3p hsa-miR-7151-3p hsa-miR-450b-3p hsa-miR-4781-3p hsa-miR-495-3p hsa-miR-513a-5p hsa-miR-363-3p hsa-miR-23b-3p hsa-miR-4719 hsa-miR-455-5p
hsa-miR-6856-3p hsa-miR-3184-5p hsa-miR-940 hsa-miR-4803 hsa-miR-4440 hsa-miR-30c-1-3p hsa-miR-4510 hsa-miR-519c-3p hsa-miR-4731-5p hsa-miR-2115-3p hsa-miR-7110-3p hsa-miR-6504-3p hsa-miR-3926 hsa-miR-16-5p hsa-miR-1305 hsa-miR-3942-5p hsa-miR-26b-5p hsa-miR-93-5p hsa-miR-5001-5p hsa-miR-548y hsa-miR-4650-5p hsa-miR-6893-5p hsa-miR-6511a-5p hsa-miR-1301-5p hsa-miR-4789-5p
hsa-miR-4746-5p hsa-miR-4281 hsa-miR-6728-3p hsa-miR-488-3p hsa-miR-548j-5p hsa-miR-3122 hsa-miR-548i hsa-miR-6734-5p hsa-miR-4295 hsa-miR-181a-5p hsa-miR-6778-3p hsa-miR-524-5p hsa-miR-6788-3p hsa-miR-4635 hsa-miR-23a-3p hsa-miR-5582-3p hsa-miR-7108-5p hsa-miR-4707-5p hsa-miR-4796-5p hsa-miR-8085 hsa-miR-299-3p hsa-miR-6805-3p hsa-miR-6127 hsa-miR-3118 hsa-miR-450a-1-3p
hsa-miR-8062 hsa-miR-424-5p hsa-miR-921 hsa-miR-6855-3p hsa-miR-644a hsa-miR-5696 hsa-miR-3616-5p hsa-miR-548am-5p hsa-miR-103a-3p hsa-miR-1273h-5p hsa-miR-6799-3p hsa-miR-30d-5p hsa-miR-8063 hsa-miR-320c hsa-miR-762 hsa-miR-4494 hsa-miR-6857-3p hsa-miR-6763-3p hsa-miR-8087 hsa-miR-4778-3p hsa-miR-7106-5p hsa-miR-3925-5p hsa-miR-494-3p hsa-miR-6085 hsa-miR-548u
hsa-miR-6766-5p hsa-miR-3929 hsa-miR-190a-3p hsa-miR-548w hsa-miR-95-5p hsa-miR-1281 hsa-miR-6747-3p hsa-miR-6073 hsa-miR-139-3p hsa-miR-3612 hsa-miR-6732-3p hsa-miR-6165 hsa-miR-3135b hsa-miR-5587-3p hsa-miR-423-5p hsa-miR-6739-5p hsa-miR-579-3p hsa-miR-25-3p hsa-miR-1206 hsa-miR-660-3p hsa-miR-638 hsa-miR-3529-3p hsa-miR-4454 hsa-miR-573 hsa-miR-3942-3p
hsa-miR-4726-5p hsa-miR-3934-5p hsa-miR-185-5p hsa-miR-6873-3p hsa-miR-146a-3p hsa-miR-675-3p hsa-miR-5581-5p hsa-miR-7856-5p hsa-miR-199b-5p hsa-miR-4659a-3p hsa-miR-1248 hsa-miR-181c-5p hsa-miR-297 hsa-miR-1307-3p hsa-miR-449a hsa-miR-3681-3p hsa-miR-193b-3p hsa-miR-3913-5p hsa-miR-4772-3p hsa-miR-548bb-3p hsa-miR-199a-3p hsa-miR-4450 hsa-miR-665 hsa-miR-1910-3p hsa-miR-4487
hsa-miR-92b-3p hsa-miR-4269 hsa-miR-483-3p hsa-miR-4262 hsa-miR-2392 hsa-miR-6128 hsa-miR-215-3p hsa-miR-335-5p hsa-miR-374c-5p hsa-miR-219a-1-3p hsa-miR-3690 hsa-miR-7703 hsa-miR-6819-3p hsa-miR-3125 hsa-miR-574-5p hsa-miR-4739 hsa-miR-215-5p hsa-miR-5580-3p hsa-miR-92a-3p hsa-miR-4795-5p hsa-miR-301a-3p hsa-miR-4722-3p hsa-miR-449b-3p hsa-miR-4796-3p hsa-miR-106a-3p
hsa-miR-510-3p hsa-miR-3174 hsa-miR-4476 hsa-miR-329-5p hsa-miR-4755-3p hsa-miR-653-5p hsa-miR-18a-3p hsa-miR-204-5p hsa-miR-3686 hsa-miR-4657 hsa-miR-548a-3p hsa-miR-6774-5p hsa-miR-4733-5p hsa-miR-526b-3p hsa-miR-372-5p hsa-miR-1-5p hsa-miR-658 hsa-miR-302c-5p hsa-miR-2467-3p hsa-miR-512-3p hsa-miR-615-3p hsa-miR-498-5p hsa-miR-548ah-5p hsa-miR-6506-5p hsa-miR-1587
hsa-miR-200b-3p hsa-miR-181d-5p hsa-miR-6788-5p hsa-miR-4257 hsa-miR-6515-5p hsa-miR-3153 hsa-miR-6817-3p hsa-miR-3666 hsa-miR-302c-3p hsa-miR-141-3p hsa-miR-153-5p hsa-miR-5010-5p hsa-miR-3190-3p hsa-miR-1297 hsa-miR-548ab hsa-miR-520h hsa-miR-320d hsa-miR-3199 hsa-miR-4768-5p hsa-miR-548ae-5p hsa-miR-3605-5p hsa-miR-624-3p hsa-miR-4658 hsa-miR-7154-5p hsa-miR-500a-5p
hsa-miR-556-3p hsa-miR-1972 hsa-miR-320a-3p hsa-miR-214-3p hsa-miR-20b-5p hsa-miR-600 hsa-miR-1287-5p hsa-miR-1-3p hsa-miR-873-5p hsa-miR-5089-5p hsa-miR-4498 hsa-miR-331-3p hsa-miR-124-3p hsa-miR-126-3p hsa-miR-29b-3p hsa-miR-133b hsa-miR-302d-3p hsa-miR-34a-3p hsa-miR-3613-3p hsa-miR-548s hsa-miR-218-5p hsa-miR-6756-5p hsa-miR-199b-3p hsa-miR-99b-5p hsa-miR-3689a-3p
hsa-miR-548am-3p hsa-miR-4662a-3p hsa-miR-3665 hsa-miR-548ad-5p hsa-miR-548ah-3p hsa-miR-548j-3p hsa-miR-6882-3p hsa-miR-4758-3p hsa-miR-3191-5p hsa-miR-548c-3p hsa-miR-454-3p hsa-miR-520d-5p hsa-miR-6720-3p hsa-miR-4720-3p hsa-miR-5589-5p hsa-miR-4707-3p hsa-miR-518a-5p hsa-miR-6733-3p hsa-miR-501-5p hsa-miR-548aq-3p hsa-miR-186-5p hsa-miR-6832-3p hsa-miR-548aq-5p hsa-miR-6895-3p
